PALM
Homo sapiens, Harmonizome dataset Pathway Commons Protein-Protein Interactions

paralemmin. This gene encodes a member of the paralemmin protein family. The product of this gene is a prenylated and palmitoylated phosphoprotein that associates with the cytoplasmic face of plasma membranes and is implicated in plasma membrane dynamics in neurons and other cell types. Several alternatively spliced transcript variants have been identified, but the full-length nature of only two transcript variants has been determined. [provided by RefSeq, Jul 2008] (NCBI Entrez Gene Database, 5064)

Link: http://www.ncbi.nlm.nih.gov/gene/5064
Set type: interacting protein
Association: protein-protein associations from low-throughput or high-throughput protein-protein interaction data
Measurement: association by data aggregation

Genes (3):
- POT1 (protection of telomeres 1)
- UBC (ubiquitin C)
- HTT (huntingtin)
